GO term: L-glutamate gamma-semialdehyde dehydrogenase (NAD+) activity
Species: Escherichia coli K-12
Database: Gene Ontology annotations
Description: L-glutamate 5-semialdehyde + NAD+ + H2O = L-glutamate + NADH + 2 H+.
Identifier: GO:0003842
Parent terms: is a aldehyde dehydrogenase (NAD+) activity
Aspect: molecular function
Evidence codes: IBA biological aspect of ancestor; IDA direct assay; IEA electronic annotation

Genes annotated directly (1):
- putA (fused DNA-binding transcriptional repressor/proline dehydrogenase/1-pyrroline-5-carboxylate dehydrogenase PutA): enables, IDA PMID:1618807; IEA; IBA
